Organism: Mus musculus
Source: PathWhiz, Enrichment Map gene sets
Note: members projected from human orthologs

Genes (17):
Abat, Acaca, Acadm, Acat1, Acss1, Aldh6a1, Bckdha, Bckdhb, Dbt, Dld, Echs1, Hibch, Ldhal6b, Mcee, Mlycd, Pcca, Pccb

Pathway: Malonyl-CoA Decarboxylase Deficiency
Identifier: PW000478
